Set: EGF laminin
Species: Homo sapiens
Database: Enrichr library Pfam InterPro Domains
Set type: genes whose proteins contain a domain or belong to a family
Resource: ftp://ftp.ebi.ac.uk/pub/databases/interpro/

Genes (33):
LAMA2, CRELD1, MEGF8, NTN4, LAMB4, LAMB1, NTN1, LAMB2, LAMB3, CELSR2, NTNG2, IPR002049, PEAR1, AGRN, LAMA4, NTNG1, HSPG2, LAMC3, MEGF11, USH2A, LAMA3, MEGF10, CELSR3, ATRNL1, CELSR1,
SCARF2, ATRN, LOC126147, LAMC2, NTN3, SCARF1, STAB1, LAMA1
